# TG(20:5(5Z,8Z,11Z,14Z,17Z)/20:4(5Z,8Z,11Z,14Z)/22:5(7Z,10Z,13Z,16Z,19Z))

Organism: Homo sapiens
Source: Harmonizome dataset HMDB Metabolites of Enzymes
Set type: metabolite
Association: protein-metabolite associations by manual literature curation
Measurement: association by literature curation

Genes (34):
- LIPF (lipase F, gastric type)
- LIPC (lipase C, hepatic type)
- CETP (cholesteryl ester transfer protein)
- MTTP (microsomal triglyceride transfer protein)
- APOA5 (apolipoprotein A5)
- LIPE (lipase E, hormone sensitive type)
- APOE (apolipoprotein E)
- CEL (carboxyl ester lipase)
- MOGAT1 (monoacylglycerol O-acyltransferase 1)
- LPL (lipoprotein lipase)
- CD36 (CD36 molecule (CD36 blood group))
- DGAT1 (diacylglycerol O-acyltransferase 1)
- APOA1 (apolipoprotein A1)
- CES1 (carboxylesterase 1)
- PNLIP (pancreatic lipase)
- SLC27A1 (solute carrier family 27 member 1)
- PNPLA3 (patatin like domain 3, 1-acylglycerol-3-phosphate O-acyltransferase)
- LIPG (lipase G, endothelial type)
- APOC3 (apolipoprotein C3)
- LIPA (lipase A, lysosomal acid type)
- MOGAT2 (monoacylglycerol O-acyltransferase 2)
- APOA4 (apolipoprotein A4)
- CPT2 (carnitine palmitoyltransferase 2)
- PNLIPRP1 (pancreatic lipase related protein 1)
- PNPLA4 (patatin like domain 4, phospholipase and triacylglycerol lipase)
- PLB1 (phospholipase B1)
- APOB (apolipoprotein B)
- CPT1A (carnitine palmitoyltransferase 1A)
- MOGAT3 (monoacylglycerol O-acyltransferase 3)
- P4HB (prolyl 4-hydroxylase subunit beta)
- MGLL (monoglyceride lipase)
- DGAT2 (diacylglycerol O-acyltransferase 2)
- CPT1B (carnitine palmitoyltransferase 1B)
- PNLIPRP2 (pancreatic lipase related protein 2 (gene/pseudogene))

Link: http://www.hmdb.ca/metabolites/HMDB55762
